Organism: Danio rerio
Source: FishEnrichr library GO Biological Process 2018
Set type: genes annotated to a Gene Ontology biological process

Genes (17):
- rpsa (ribosomal protein SA)
- rrs1 (ribosome biogenesis regulator 1 homolog)
- pes1 (pescadillo ribosomal biogenesis factor 1)
- exosc3 (exosome component 3)
- rps21 (ribosomal protein S21)
- kri1 (KRI1 homolog)
- eri1 (exoribonuclease 1)
- exosc7 (exosome component 7)
- gnl3 (G protein nucleolar 3)
- gnl2 (G protein nucleolar 2)
- exosc9 (exosome component 9)
- wdr12 (WD repeat domain 12)
- nol9 (nucleolar protein 9)
- ftsj3 (FtsJ RNA 2'-O-methyltransferase 3)
- exosc2 (exosome component 2)
- exosc8 (exosome component 8)
- abt1 (activator of basal transcription 1)

Gene set: maturation of 5.8S rRNA from tricistronic rRNA transcript (SSU-rRNA, 5.8S rRNA, LSU-rRNA) (GO:0000466)
